GO term: GDP-Man:Man(2)GlcNAc(2)-PP-Dol alpha-1,6-mannosyltransferase activity
Species: Xenopus tropicalis
Database: Gene Ontology annotations
Description: Catalysis of the reaction: an alpha-D-Man-(1->3)-beta-D-Man-(1->4)-beta-D-GlcNAc-(1->4)-alpha-D-GlcNAc-diphospho-di-trans,poly-cis-dolichol + GDP-alpha-D-mannose = an alpha-D-Man-(1->3)-[alpha-D-Man-(1->6)]-beta-D-Man-(1->4)-beta-D-GlcNAc-(1->4)-alpha-D-GlcNAc-diphospho-di-trans,poly-cis-dolichol + GDP + H+.
Identifier: GO:0102704
Parent terms: is a alpha-1,6-mannosyltransferase activity; is a GlcNAc(2)-PP-Dol mannosyltransferase activity
Aspect: molecular function
Evidence codes: IEA electronic annotation

Genes annotated directly (1):
- alg2 (ALG2, alpha-1,3/1,6-mannosyltransferase): enables, IEA
